Organism: Homo sapiens
Source: Rat Genome Database disease ontology annotations
Evidence codes: IAGP association of genotype and phenotype

Genes annotated directly (1):
- RBSN (rabenosyn, RAB effector): IAGP from ClinVar; IAGP from OMIM

Disease: Kariminejad neurodevelopmental syndrome
An autosomal recessive intellectual developmental disorder characterized by global developmental delay with delayed walking by a few years, speech delay, and impaired intellectual development that has material basis in homozygous mutation in the RBSN gene on chromosome 3p25.
Identifier: DOID:0061158
Synonyms: KAREVS; KARIMINEJAD-REVERSADE NEURODEVELOPMENTAL SYNDROME
Parent terms: is a autosomal recessive intellectual developmental disorder
